Organism: Candida albicans SC5314
Source: Gene Ontology annotations
Aspect: cellular component
Evidence codes: IBA biological aspect of ancestor

Genes annotated directly (1):
- CAALFM_C504860CA (uncharacterized protein): is active in, IBA

Further genes annotated to more specific terms (8):
- ANP1 (Anp1p)
- CAALFM_C406770WA (metal cation transporter)
- CAALFM_C602940CA (uncharacterized protein)
- HOC1 (alpha-1,6-mannosyltransferase)
- MNN11 (alpha-1,6-mannosyltransferase)
- MNN9 (mannosyltransferase complex subunit)
- OCH1 (Och1p)
- VAN1 (Van1p)

GO term: Golgi cis cisterna
The Golgi cisterna closest to the endoplasmic reticulum; the first processing compartment through which proteins pass after export from the ER.
Identifier: GO:0000137
Synonyms: Golgi apparatus cis cisterna
Parent terms: is a Golgi cisterna
Child terms with annotated genes: mannan polymerase complex (7); Golgi cis cisterna membrane (1)
